Organism: Homo sapiens
Source: Harmonizome dataset DISEASES Text-mining Gene-Disease Association Evidence Scores
Set type: disease
Association: gene-disease associations from automated text-mining of biomedical literature
Measurement: association by text-mining

Genes (12):
- ENO2 (enolase 2)
- HAVCR1 (hepatitis A virus cellular receptor 1)
- ITGA5 (integrin subunit alpha 5)
- MIB1 (MIB E3 ubiquitin protein ligase 1)
- LYZ (lysozyme)
- S100A9 (S100 calcium binding protein A9)
- CD68 (CD68 molecule)
- NGFR (nerve growth factor receptor)
- CD34 (CD34 molecule)
- PCNA (proliferating cell nuclear antigen)
- HBA1 (hemoglobin subunit alpha 1)
- HBA2 (hemoglobin subunit alpha 2)

Gene list: congenital epulis
